Organism: Caenorhabditis elegans
Source: WormEnrichr library Coexpression Predicted GO Biological Process 2018
Set type: genes predicted for the term from their co-expression with genes already linked to it

Genes (200):
feh-1, dyn-1, pde-3, ckr-2, unc-9, unc-49, aex-6, gar-2, mec-2, nlp-1, snt-7, snet-1, mod-1, lgc-50, dop-2, cab-1, cho-1, unc-41, cpna-4, ubc-17, qui-1, mec-9, lgc-55, aat-5, cal-4,
trk-1, egl-2, flp-12, unc-103, cpna-5, unc-79, tom-1, cdka-1, rbf-1, grk-2, pkc-1, daf-5, gpa-2, lron-14, unc-10, gpa-3, kin-1, unc-58, ceh-18, pde-1, mec-18, olrn-1, slo-1, cwp-5, twk-7,
gbb-1, sbt-1, flp-9, kin-2, twnk-1, ceh-24, unc-43, lgc-30, dat-1, snt-3, egl-3, rab-3, unc-18, pde-4, lgc-57, kcc-2, unc-36, gbb-2, F10E7.9, unc-80, glc-3, egl-21, marc-5, hif-1, tmc-1,
lin-2, acy-2, glr-5, tbc-8, egl-19, klu-2, dyc-1, rga-6, pdfr-1, tax-6, twk-29, trp-1, unc-2, mec-1, bug-1, slo-2, ckk-1, flp-7, npr-3, snt-4, aex-3, snf-11, nlg-1, unc-77, snn-1,
egl-36, unc-13, gar-1, lgc-38, glr-1, lite-1, acr-19, snt-5, glr-3, kin-29, gpcp-1, F21D12.3, gpa-7, gar-3, madd-4, lad-2, snt-1, ncx-4, unc-7, cmk-1, rimb-1, egl-8, tyra-3, dop-3, kvs-1,
lgc-39, jnk-1, unc-8, dgk-1, che-12, K09E9.4, klu-1, M03C11.1, ptl-1, tpa-1, dlk-1, mec-4, trp-2, cdk-14, unc-25, flp-1, twk-17, nlp-14, sad-1, unc-17, npr-18, flp-11, lgc-56, syd-1, npr-16,
flp-18, F54C9.7, mgl-3, eat-4, ser-2, tbc-16, unc-14, gnrr-4, kcnl-2, ubc-21, ccb-1, lgc-46, jph-1, twk-43, dop-1, lgc-58, nca-2, lin-14, sol-1, avr-14, saeg-1, plc-1, egl-47, npr-27, daf-37,
cha-1, clip-1, nac-3, sta-1, amt-3, unc-47, tig-2, sng-1, glc-4, rab-37, cdkl-1, tag-180, unc-64, cat-1, unc-104, camt-1, cka-2, scd-2, sem-4, abts-3, ida-1, mgl-2, acy-1, dop-5, frm-3

Gene set: regulation of muscle system process (GO:0090257)
